Organism: Homo sapiens
Source: Harmonizome dataset Pathway Commons Protein-Protein Interactions
Set type: interacting protein
Association: protein-protein associations from low-throughput or high-throughput protein-protein interaction data
Measurement: association by data aggregation

Genes (14):
NPM1, RPA3, RPA1, KPNA1, TFCP2, SH3KBP1, CUTC, DIABLO, ELAVL1, TRMT61A, GABPA, RPA2, APP, HUWE1

Gene set: LIMCH1
LIM and calponin homology domains 1.  (NCBI Entrez Gene Database, 22998)
Link: http://www.ncbi.nlm.nih.gov/gene/22998
